Organism: Mus musculus
Source: Gene Ontology annotations
Aspect: cellular component
Evidence codes: IBA biological aspect of ancestor; IDA direct assay; IMP mutant phenotype

Genes annotated directly (5):
- Dag1: part of, IDA PMID:11798066; IMP PMID:14622018; IBA
- Sgca (sarcoglycan, alpha (dystrophin-associated glycoprotein)): part of, IDA PMID:10678176
- Sgcb (sarcoglycan, beta (dystrophin-associated glycoprotein)): part of, IDA PMID:10678176
- Sgcd (sarcoglycan, delta (dystrophin-associated glycoprotein)): part of, IDA PMID:10678176
- Sgcg (sarcoglycan, gamma (dystrophin-associated glycoprotein)): part of, IDA PMID:10678176

Further genes annotated to more specific terms (2):
- Sgce (sarcoglycan, epsilon)
- Sgcz (sarcoglycan zeta)

GO term: dystroglycan complex
A protein complex that includes alpha- and beta-dystroglycan, which are alternative products of the same gene; the laminin-binding component of the dystrophin-associated glycoprotein complex, providing a link between the subsarcolemmal cytoskeleton (in muscle cells) and the extracellular matrix. Alpha-dystroglycan is an extracellular protein binding to alpha-laminin and to beta-dystroglycan; beta-dystroglycan is a transmembrane protein which binds alpha-dystroglycan and dystrophin.
Identifier: GO:0016011
Parent terms: is a plasma membrane protein complex; part of dystrophin-associated glycoprotein complex
Child terms with annotated genes: sarcoglycan complex (6)
